Organism: Danio rerio
Source: Alliance of Genome Resources disease annotations
Evidence codes: IEA electronic annotation

Associated genes (1):
- fnip1 (folliculin interacting protein 1): implicated via orthology, IEA based on FNIP1 (Hsa)

Disease: immunodeficiency 93
A primary immunodeficiency disease that is characterized by onset of recurrent viral and bacterial infections, particularly with encapsulated bacteria, and hypertrophic cardiomyopathy in the first months or years of life and that has material basis in homozygous or compound heterozygous mutation in the FNIP1 gene on chromosome 5q31.
Identifier: DOID:0061063
Synonyms: IMD93; immunodeficiency 93 and hypertrophic cardiomyopathy
Parent terms: is a autosomal recessive disease; is a hypertrophic cardiomyopathy; is a primary immunodeficiency disease
